Organism: Homo sapiens
Source: DISEASES (Jensen lab), knowledge channel; confidence from 1 to 5

Genes annotated directly: confidence 4, UniProtKB-KW (20):
MGME1, LTBP2, TBK1, COL18A1, OPTN, TYMP, NTF4, EFEMP1, DGUOK, TMCO1, TEK, RRM1, CYP1B1, MYOC, LOXL1, ASB10, TOP3A, GPATCH3, RPGRIP1, WDR36

Genes annotated directly: confidence 5, MedlinePlus | confidence 4, UniProtKB-KW (8):
- DNA2 (DNA replication helicase/nuclease 2)
- POLG (DNA polymerase gamma, catalytic subunit)
- POLG2 (DNA polymerase gamma 2, accessory subunit)
- RNASEH1 (ribonuclease H1)
- RRM2B (ribonucleotide reductase regulatory TP53 inducible subunit M2B)
- SLC25A4 (solute carrier family 25 member 4)
- TK2 (thymidine kinase 2)
- TWNK (twinkle mtDNA helicase)

Genes annotated directly: confidence 5, MedlinePlus (6):
- OPA3 (outer mitochondrial membrane lipid metabolism regulator OPA3)
- MT-TI (mitochondrially encoded tRNA isoleucine)
- OPA1 (OPA1 mitochondrial dynamin like GTPase)
- AFG3L2 (AFG3 like matrix AAA peptidase subunit 2)
- SPG7 (SPG7 matrix AAA peptidase subunit, paraplegin)
- MT-TL1 (mitochondrially encoded tRNA leucine 1 (UUA/G))

Term: ICD10:H4
